# cardiac cell fate determination

Organism: Rattus norvegicus
Source: Gene Ontology annotations
Aspect: biological process
Evidence codes: IEA electronic annotation; ISO sequence orthology

The process involved in cardiac cell fate commitment. Once determination has taken place, a cell becomes committed to differentiate down a particular pathway regardless of its environment.

Genes annotated directly (4):
- Isl1 (ISL LIM homeobox 1): acts upstream of or within, ISO | involved in, IEA; ISO
- Mesp1 (mesoderm posterior bHLH transcription factor 1): involved in, IEA; ISO
- Pou5f1 (POU class 5 homeobox 1): involved in, ISO
- Sox17 (SRY-box transcription factor 17): involved in, IEA; ISO

Identifier: GO:0060913
Parent terms: is a cell fate determination; part of cardiac cell fate commitment
